Organism: Schizosaccharomyces pombe
Source: Gene Ontology annotations
Aspect: biological process
Evidence codes: IBA biological aspect of ancestor

Genes annotated directly (1):
- bgl2 (glucan beta-glucosidase Bgl2): involved in, IBA

Further genes annotated to more specific terms (29):
- aah1 (GPI-anchored glycosyl hydrolase family 13 protein)
- aah3 (GPI-anchored glycosyl hydrolase family 13 protein)
- agn1
- agn2 (glucan endo-1,3-alpha-glucosidase Agn2)
- cda1 (chitin deacetylase Cda1)
- chs1 (chitin synthase I)
- cwh43 (glycosylceramide biosynthesis protein)
- eng1 (cell septum surface endo-1,3-beta-glucanase Eng1)
- eng2 (endo-1,3(4)-beta-glucanase)
- exg1
- exg2 (glucan glucosidase exg2)
- exg3
- gaa1 (GPI-anchor transamidase complex subunit Gaa1)
- gab1 (Pig-U family GPI transamidase subunit)
- gas1 (1,3-beta-glucanosyltransferase Gas1)
- gas2 (1,3-beta-glucanosyltransferase Gas2)
- gas5 (1,3-beta-glucanosyltransferase Gas5)
- ghs2 (glucosidase)
- gpi16 (pig-T family GPI synthesis protein)
- gpi17 (putative pig-S family phosphatidylinositol-glycan biosynthesis protein)
- gpi8 (GPI-anchor transamidase)
- isp3 (protein isp3)
- knh1 (KRE9-like protein)
- mde10 (ADAM family peptidase Mde10)
- ppb1 (calcium-dependent serine/threonine protein phosphatase calcineurin catalytic subunit Ppb1)
- psu1 (beta-glucosidase Psu1)
- pun1 (SUR7 family protein)
- rgf2 (RhoGEF for Rho1 Rgf2)
- SPOM_SPAC23H3.11C (glucosidase)

GO term: cell wall organization
A process that results in the assembly, arrangement of constituent parts, or disassembly of the cell wall, the rigid or semi-rigid envelope lying outside the cell membrane of plant, fungal and most prokaryotic cells, maintaining their shape and protecting them from osmotic lysis.
Identifier: GO:0071555
Synonyms: cell wall organisation; cell wall organisation in other organism; cell wall organization at cellular level; cell wall organization in other organism; cellular cell wall organisation; cellular cell wall organization
Parent terms: is a external encapsulating structure organization; is a cell wall organization or biogenesis
Child terms with annotated genes: fungal-type cell wall organization (29); cell wall disassembly (7); cell wall assembly (8)
